# pyoderma gangrenosum

Organism: Caenorhabditis elegans
Source: Alliance of Genome Resources disease annotations
Evidence codes: IEA electronic annotation

An idiopathic, rapidly evolving, and severely debilitating disease occurring most commonly in association with chronic ulcerative colitis. It is characterized by the presence of boggy, purplish ulcers with undermined borders, appearing mostly on the legs. The majority of cases are in people between 40 and 60 years old. Its etiology is unknown.

Associated genes (2):
- K03B8.6 (uncharacterized protein): marker via orthology, IEA based on MMP9 (Hsa)
- zmp-5 (Peptidase metallopeptidase domain-containing protein): marker via orthology, IEA based on MMP2 (Hsa)

Identifier: DOID:8553
Parent terms: is a pyoderma; is a chronic ulcer of skin; is a vascular skin disease
